Disease: Polyendocrine-polyneuropathy syndrome
Species: Homo sapiens
Database: Orphanet rare diseases and associated genes
Description: A rare genetic disease characterized by childhood onset of multiple endocrine manifestations in combination with central and peripheral nervous system abnormalities. Reported signs and symptoms include postnatal growth retardation, moderate intellectual disability, hypogonadotropic hypogonadism, insulin-dependent diabetes mellitus, central hypothyroidism, demyelinating sensorimotor polyneuropathy, and cerebellar and pyramidal signs. Progressive hearing loss and a hypoplastic pituitary gland have also been described. Brain imaging shows moderate white matter abnormalities.
Identifier: ORPHA:453533
Parent terms: is a Autosomal recessive hereditary demyelinating motor and sensory neuropathy; is a Rare syndromic intellectual disability without multiple congenital anomalies/dysmorphic syndrome; is a Rare disorder with multisystemic involvement and congenital hypogonadotropic hypogonadism; is a Syndromic hypothyroidism; is a Other rare diabetes mellitus

Associated genes (1):
- DMXL2 (Dmx like 2): disease-causing germline mutation(s), PMID:25248098
